Organism: Homo sapiens
Source: Harmonizome dataset Klijn et al., Nat. Biotechnol., 2015 Cell Line Gene Expression Profiles
Set type: cell line
Association: gene-cell line associations by differential expression of gene across cell lines
Measurement: gene expression by RNA-seq

High expression (501):
GCC2, PERP, IPO7, IFT25, MIRLET7BHG, CEBPZ, LRRC42, TNNC1, XPO1, CEP76, ARHGAP32, SRBD1, CCT4, YWHAH-AS1, APOBEC3B, ACAA2, FAR1, ATL2, CSTF3, TAX1BP1, PKNOX1, ALOXE3, NAA35, SYNCRIP, GRHL3,
AMD1, CPOX, RRM1, STPG4, LCOR, HNRNPK, MSH4, IPMK, CTDSPL, CTBP2, OLA1, GDPD3, FOCAD, VPS54, PSMD13, APOBEC3A, SLC16A1, BMP4, USP47, NUP54, SATB2, KHSRP, MORC4, SLC12A2, TIMCC,
WBP4, AXIN2, SNORD60, NAP1L4, RCC1, ZNF638, POFUT3, USP38, VRK2, MIR3940, PPID, ATP2C1, POLN, FAT1, NUP98, MSH2, PPP1R21, FAM171B, DHX57, GMCL1, PPP4R3B, AFAP1-AS1, TWSG1, PGAP2, C1QTNF9B,
KPNA3, ABCE1, CHML, ATPAF1, RORA, RPS27A, TSN, HSP90AA1, HELLS, PPP2R2D, BIRC6, PCOTH, MPHOSPH10, GPR75, METAP2, MLLT3, MTUS1, NR2F2, PPP2R2A, DDX39B, ENTPD3, HSPA8, GSDMA, NOC3L, MAP2K4,
CLDND1, ALG1L1P, SFXN1, VSIG10, TIGD2, ATP6V1G2-DDX39B, NUP50, LRRC37A4P, CDC14A, UGP2, NHLRC2, FAM47E, CHRNB1, DENND4C, HP11026, PRPF40A, MMS22L, PNPT1, SGPL1, CRYBG2, PCCA, ROCK2, ZNF200, MELK, TIMM22,
ZNF511, RFC5, FTO-IT1, RAD50, PCBD1, FUCA1, ABHD6, FANCL, UBE2E1, NLRC4, TTC27, C2orf42, IFNGR1, ZNG1F, SNORA16A, LOC284023, MFHAS1, TOR1AIP2, ACTA1, SRRM1, CCAR1, SLC1A1, SIPA1L1, SOX9, DNAH12,
SNORA33, SNORA3A, BSX, IPO5, NUDT15, RPAP2, RPL22L1, HNRNPLL, RASGRF2, MTIF2, HOXB9, SNORD14C, ACVR2A, HPF1, ADD3, ARHGAP5, XRCC6, CMTM6, HOXB3, ZNF761, SBSPON, RHOBTB3, BMS1, NCBP1, APOBEC3F,
GAPDH, RRM2, RANBP2, PRAG1, RAD51, SMC2, SMPDL3B, PSMD5, THUMPD2, APLF, CCDC186, PUS10, TSLIG3A, ALDH1B1, DDB1, ZW10, NKX3-1, RFC1, HAUS2, COPS4, PALD1, GNAT2, PEX13, NFAT5, EIF2AK2,
SYNJ2BP, B3GNT2, HOXA5, LOC100505870, PKP2, LOC100129924, TMEM144, ORC4, MIR630, SNORD139, ANKMY2, BZW1, TCF7L2, GART, ME1, ZNF57, NOX1, SEPTIN10, ECHDC1, PDS5A, TASOR2, C11orf16, YTHDC2, ROCK1, SLC25A24,
TARDBP, ZNG1E, QRSL1, TNPO1, DCBLD1, SNORA14B, DCP1A, HAT1, HLCS, PATL1, RAB27B, CDKL3, ABAT, CNOT7, ZWILCH, ANAPC7, RAN, FUCA2, EPB41L2, PSMG1, LIMS1, TACC1, IPO11, HOOK1, LNX1,
GOPC, ATRIP, SHMT1, LGALS8-AS1, EML4, SET, PCBP1, ARHGAP18, SH3BGRL2, ABCC4, XRCC5, ZNF596, PLRG1, AURKAP1, TNFRSF10A, WAPL, GSTM3, RPLP0P2, ZC3H15, CRSP8P, FAM111B, CLOCK, NUP88, AP3M1, MRPL19,
CLCN3, PRMT9, DISC1, ADNP2, HSPA14, SDAD1, FRAS1, IFITM2, SLBP, MOSPD1, ARFIP2, CHMP2B, STRN, LCT, PSME4, ILKAP, USF3, PHLPP1, EIF2B2, CEP78, CCDC138, GPSM2, USP6NL, SKA3, BCL2L15,
MT-ND5, GPAM, LRPPRC, RNF39, ORC5, CEBPZOS, TMEM260, GCHFR, RASSF3, SNORA52, RAB20, SYTL2, TRIM68, RBM25, POLR2L, SSB, SPAST, RNF43, CLEC4A, ZNF143, ERI1, THUMPD1, HNRNPL, CRYZ, CORIN,
PPIG, RPAP3, ABCD3, PSMD1, SERAC1, SLC7A8, GEMIN4, LHX4, GRSF1, SEPTIN11, NFKBIE, PRDM4, S100A5, ACTR3B, RPS6KA1, LDLRAD1, ZNF174, MIR3651, SMC5, COPG2, ETF1, CUL3, TAS2R5, ENDOD1, SUPT4H1,
RPS26, TSR1, CATSPERD, MT-TE, NCAPH, ECT2, PNO1, RAB8A, PNLDC1, ZNF321P, ANAPC4, ETS2, RNU2-1, RNU2-2, FXN, PDSS2, SNORA84, FANCC, PRSS23, FZD4, SAV1, GLOD4, PEX3, AP2B1, ACYP2,
UBE2E2, ESCO2, LRRC1, RBM15B, PRSS54, KDM1A, ZNF35, SRSF3, GALNT7, PI4K2B, MGAT4A, HERC6, PLPBP, CNOT10, PHACTR2, ATR, RBBP6, SMU1, KIF20B, SPPL2A, RAP1GDS1, ULBP3, MSH3, ZNF799, GGACT,
SERINC5, PSMD6, STX17, EFCAB14, FLJ41757, C1orf174, CRAT, ZNF426, ZSCAN12P1, RAB1A, ZBTB2, AAK1, ZCCHC2, LOC100130856, DNAH3, SH3BP4, ZNF833P, TTC19, EIF4G2, FANCD2, MISP, SPRED2, KREMEN1, RRP8, MRPL17,
TBC1D4, ARL5B, CHAC2, GSTCD, LYG1, ARHGEF12, STX3, TCP1, BZW2, ROCK1P1, MCCD1, DDX1, ACAA1, TGFBR3, PRKRA, SNORD65, WEE1, UTP15, CACNB4, SNORD68, LGALS8, MDH1, FPGT, B3GALNT2, AP2A2,
MCM6, ORC2, ATP2B1, IL17RD, MCFD2, CALM2, NOLC1, H2AZ1, ZGLP1, GSTM4, CENPH, TSLIG3B, VTI1A, MIR4426, CIMIP7, LINC01963, CHAF1B, NUP37, PRRC1, PDE12, ELAC2, SNRNP40, LSM3, MKI67, SPTBN1,
NEBL, MIPEP, LGALS3, RPL17, PAPSS2, ZBED5, SUPT16H, SBF2, FAM47E-STBD1, MT-TI, SSRP1, TMEM33, MT-ND6, HMGN4, POU2F1, REL, TNS4, GPATCH11, THADA, SLC25A3, MYO6, ITPR2, CDCA2, CLSPN, SMARCA5,
RPLP0

Low expression (556):
EXD3, ZNF302, ACMSD, LINC00471, SEC31A, ANO6, SNORA72, MRI1, H3-5, LTC4S, ATE1OSP, ZNRF2, ZNF512B, PIK3IP1, TBX6, PMS2P5, MTERF1, OCLM, LOC100289092, LOC100131347, RCN3, MSH6, GRAMD1A, MEF2D, ZNRF2P2,
PCDHGA6, MIR4442, TSPAN3, POTEI, PCDHGB1, PCDHGA4, PCDHGA5, KCNK7, N4BP2L2-IT2, LOC100653137, LOC401068, PLEKHA8P1, LOC100506753, PCDHGA2, LOC100506538, PCDHGA9, AAR2, PCDHGA7, LINC00667, POTEJ, PCDHGB6, INE2, PCDHGA3, FP6628, PCDHGB4,
TYMP, IKBKG, SYT2, PIANP, PCDHGC5, PCDHGC4, PCDHGA8, PCDHGA1, MYLK4, ZNF550, LOC100507546, PCDHGB5, PCDHGB3, L3HYPDH, ZNF512, LINC01176, RHPN1-AS1, HLA-L, SSBP2, PCDHGB2, NR3C1, LOC100506354, LAGE3, PCDHGA12, LOC100132352,
DRC2, A1BG, TOGARAM1, PHLDB3, EIF5AL1, TNFRSF6B, LOC100130172, CDH23, MNS1, MEPCE, INTS11, EOLA2-DT, DPY19L2P3, ABCB6, CC2D2B, LOC654841, SYN1, ZNF22-AS1, CDH4, FNBP1, PHKG2, PCDHGC3, ETV3L, DBN1, NDUFC2,
SCUBE3, RIT1, ATP8B5P, PCDHGA11, LAG3, RAB24, LOC727896, KCNH3, PHKB, LZTS3, PCDHGB7, ENKD1, ZNRD2-DT, ZNF304, LOC100506870, LOC100288069, PGS1, PROB1, CHKB-DT, ZNF155, RGS14, LOC100130331, WRNIP1, TTC32, ELOVL5,
DNAAF9, ISYNA1, TMC2, MNMIP1, ADAMTS6, NYAP1, LOC100507053, SSBP4, H1-10-AS1, STPG3, RTL8A, SLCO3A1, HARS2, NAIF1, AK8, GJC1, SPAG16, PBX3, SHBG, DLL3, ZMAT2, USP27X-DT, ZNF614, RGMB-AS1, CHFR,
PRMT2, SRP54-AS1, ATOSB, ZNF134, MELTF-AS1, ZFTA, PIGZ, NDUFC2-KCTD14, CDC73, ZNF432, B3GALT6, MELTF, LOC100505942, GCNT2, B4GALNT1, DKFZP586I1420, CCDC28B, SEC24B-AS1, LOC100147773, LINC01431, ZNF137P, ARMH4, LRIG1, C11orf71, KIFAP3,
DNAJC13, RNF157, DCTN1-AS1, ADCK5, UCKL1, WBP2, CLCN7, NKIRAS2, SMIM45, AARS1, TAS2R20, DUSP22, MICU1, ADHFE1, PARVB, EVA1B, LOC728024, C1QL1, RBFOX3, THOC3, TRIM9, GBP2, NBPF12, ZCWPW2, BOLA1,
HLTF, SOS2, PPP1CA, EXOC2, TAPT1-AS1, TMEM254-AS1, WASH7P, ZGPAT, SLFNL1, DNAAF1, POLR1HASP, MAPK8IP1, UCKL1-AS1, TGFBR3L, ZNF836, ZNF100, NDUFS4, ABCA17P, MYPOP, LOC646762, LDHD, LOC100128164, ZNF646, LOC100287329, LOC100132287,
EML3, OTUB1, PCP2, C6orf47, MIR1291, FARS2, PAM16, SARS2, SNX12, CKMT2-AS1, BMERB1, PDCL3P4, ANP32A-IT1, AANAT, R3HDM2, ADAMTSL4, ZNF615, TCEA2, ZDBF2, LOC100507487, FBXO27, EID2B, SLC26A10P, ZDHHC4, TEPSIN,
PGAM2, CDK14, MIR7-1, EVL, USP21, VIPAS39, SIRT2, NECAB3, ZBTB32, KHDC1, RNF5, SF3B2, ZNF75A, NOL4L, APC2, MAP7D3, RAB3D, ZC3H3, LOC100133039, MEIS1, STRADB, PTP4A3, NBPF11, APOBEC2, LOC100093631,
SPDYE3, SCARNA15, KLHL41, MYADML2, FLJ38717, CBS, GNG4, PNCK, VEGFB, C22orf39, H2BC18, LOC401010, SPACA6, PAPPA, POMT1, ZNF875, AP5Z1, CMTM3, LOC100652925, FBXO43, PIK3R3, LINC00652, MIR186, MBD6, EEF1G,
LOC100129033, LOC100653247, B3GAT3, ELMO2, LOC100505932, LYRM4, PYCARD-AS1, RGS19, SDCBP2-AS1, MIR671, UPK3BL1, SAMD14, MAP2K7, H2AC15, ACOT8, NEURL2, SKIC3, ZNF525, HERC2P9, SIPA1, PCDHGA10, NIPSNAP3B, SESTD1, SMPD5, GUSBP2,
FCGRT, RAB42, MTCL2, ZNF559, PCMTD1, ELAPOR2, SNORD84, GGT7, ATAD2B, SLC24A5, MIR1204, TP53INP1, SSPOP, VPS28, SPATA2, LINC01004, MTRNR2L8, CHST12, LINC01465, LEMD2, SERPINF2, TMEM151A, GLUD2, LOC100270804, SMG5,
JPH3, MIR4749, ARID3B, LOC100132731, TNK2, SNORD67, SAMD9L, TRIM22, DAB2IP, C21orf58, STAG3L3, TTLL9, BOLA3-DT, NMB, OFD1, B2M, ARHGEF2, CERCAM, RIMKLB, SNORA5A, EGF, LAT, MRPS21, PFDN2, GGN,
NUP85, ZNF182, LYL1, STK36, TFPT, ROMO1, DIRAS1, SELENOH, HAGH, PMVK, LBH, ZNF559-ZNF177, ZNRF2P1, PRPH, ATG9B, NRSN2, KIF7, IFI35, MIR106B, RASA3, GTF2A2, LOC283693, FTSJ1, TSPAN31, LOC646214,
PIGT, CBY3, ENG, OBSL1, COL4A3, DNAJB2, STARD7-AS1, SNORD4B, PAOX, LOC100132356, ZNF773, NDUFV3, AAMDC, MGC16275, RCC1L, GON4L, TMED4, FLJ45513, TTN, NDUFB2-AS1, KDM5B, RECQL5, NT5C3B, LIX1L, NEU1,
PCDHB13, FBXO17, MIR1254-1, AMOTL1, CHST11, DNLZ, EFNA2, LINC00997, SNORA71C, TXNRD2, TMEM143, ATP13A3, CDYL, CCDC181, CAPS, CERS4, BNIPL, C15orf40, LOC145783, PPP1R12C, LOC283887, MAU2, CBX3P2, MTMR11, CDIP1,
MRPL53, CKMT2, NPIPA2, ALKBH2, HGS, PAK4, NDUFS5, DUSP19, STRADA, AFAP1L1, SLC43A2, FERMT2, SPEG, MAFG-AS1, STX16, TZMP1, LIN37, ANKRD65, MIR647, DPY19L2P2, CHPF2, ZDHHC24, LINC01089, LRRC37A6P, ZNF436-AS1,
UNC79, ZNF701, TTLL13, CEND1, GPAA1, LOC100129534, ARFRP1, SHF, LOC100287049, C8orf44, MIA-RAB4B, FGD1, BBS10, SIRT5, ARHGAP4, LINC01023, TMEM59L, SSC5D, DHRS4, FRS3, ZNF133, CCDC102B, H2BC8, UBE2O, FSCN2,
TMCC1-DT, RAB6A, GDI1, LIMS2, NAV1, TFEB, UBOX5-AS1, CRIP2, NAIP, LINC00174, PCOLCE-AS1, NSUN5, RAB4B, WDFY2, DNAJA4, SNRPGP15, MIR1281, SCAMP3, MAP7D1, MIB2, LOC730183, LMTK2, METRN, LIMD2, LTBP4,
LOC729088, ZNF841, FLT3LG, TMEM44-AS1, GALNT2, FMNL1, NEURL1, MFSD1, CYTH1, PGM5P2, LOC100506844, HYAL1, C1orf122, RBKS, CRCP, CCDC106, FADS1, USP24, LOC100130027, ZNF517, PDPR, HVCN1, ALAD, GMDS-DT, GLIPR1L1,
ATP6AP1, COQ10A, RPL32P3, ANTXR1, PEG10, PRPS1

Gene set: DLD-1
Human colon adenocarcinoma established from a colorectal adenocarcinoma. (BRENDA Tissue and Enzyme Source Ontology, BTO_0000391)
